PMC9095915-Table1.DOCX-0-DDR Components DDR1
Homo sapiens, Enrichr library Rummagene kinases

Study: PMC9095915
Set type: gene sets mined from supplementary tables of open-access papers
Resource: https://rummagene.com/

Genes (42):
ASCC3 BARD1 BBC3 BIK BRCA1 CCND1 CCT5 CDK12 CDK13 CDKN1A CENPN CPSF1 CPSF4 DHX36 E2F1 ELAVL1 FAS FIP1L1 GADD45A GLS KIF1B MBD1 MDM2 MDM4 MSL1
PABPN1 PARN PIP5K1A POLH PPM1B PRKCD PTEN PTPN6 RAB3IP RFC3 RPRD1A SMARCA2 TMEM267 TP53 UBA5 WDR33 ZEB1
